Organism: Homo sapiens
Source: Enrichr library Cancer Cell Line Encyclopedia
Set type: genes highly expressed in a cancer cell line relative to other lines
Resource: https://portals.broadinstitute.org/ccle/home

Genes (214):
PDIA2, SAMD5, C5, NOSTRIN, LOC348761, LGALS4, LRATD1, SLC6A4, LOC100134229, SULT1B1, XK, REN, KL, CKMT2, LOC692247, MYO1A, KRTAP9-4, SPMIP3, NODAL, CAPN5, GRHL3, SLC35D3, ANKRD19P, PAX1, TTPA,
CLDN2, FAM221B, H2BC1, GPR15LG, RNF126P1, ANKRD40CL, CRYL1, ACE2, LOC100506373, PATE1, PCDH11X, C3orf85, BCL2L14, ACOT11, PPP3R2, SPATA13, BICDL1, ANP32D, SLC52A3, TLDC2, P2RX3, NR1I2, SLC26A3, MTMR8, MOGAT3,
CFAP92, FAM3D, BBS5, LOC100506380, CYP4F2, PLA2G4F, LRRC31, AXDND1, EXD1, SPINK4, GRIN2D, CIMAP1D, MUC13, MUC3A, NAT2, TMPRSS2, SPATA2, ATXN3L, LY6G6E, NTRK2, ADAM7, C9orf152, TNK2, CLDN15, CEACAM5,
TNFRSF1B, CLRN3, TMEM62, GUCY2C, HMGCS2, LOC388780, CDH17, XPO4, TAAR9, CDX1, DEFA5, ANO9, IL17RE, TDO2, FLJ41484, SLC51A, CLCN2, RBP2, DEFA6, CYP4F12, FOXA3, TMCO2, ARHGDIG, CDHR5, LOC100506527,
LOC100507506, OR14J1, OR5P2, TRIM67, A1CF, SOX14, PPP1R36, CDX2, HNF4A, CFTR, KCNV1, CHST4, PTK6, PDE6C, TRIM31, SGK2, PHGR1, CEACAM8, ENGASE, ACSL6, TRABD2A, MIPEP, EPS8L3, ASIC1, LOC100507274,
ACP3, C9orf50, AOC1, LOC100133308, PF4, EFNA3, PPP1R1B, LRRC66, KCNA7, FLJ32063, TREH, GIPC2, PRR15, PDHX, ERN2, TSSK1B, ISX, ASCL2, PPP1R14D, POF1B, FABP1, VENTXP1, SLC1A2, FAM47A, NHEG1,
KRT20, RNF43, LOC284798, M1, LOC100506559, CCDC190, KCNQ1, PLEKHG6, LOC100132234, LOC100506247, MASP2, HNF1A, BCL2L15, LOC253044, CFAP97D1, FCGR3B, TPRN, WNT1, LOC100505659, ATP10B, USH1C, MLXIPL, WNT11, CADPS, LECT2,
LOC100506428, SYT7, GPA33, HSD11B2, DKFZp434L192, ACTL9, B3GNT8, DYNLT2, FAM24A, VENTX, RGS22, LOC100505933, FBXL8, TNS4, GNA14, PRKAG3, LY6G6D, SPHK2, GABRA6, PCP4, IL22RA1, RNF170, CFHR5, CALML4, UROC1,
PRAP1, STYXL2, VN1R2, USP26, DCST2, BMP15, LMNTD2, LINC00612, DPEP1, AGFG2, AIFM3, VIL1, LTB4R2, LINC01312

Gene list: SNUC1 LARGE INTESTINE
